Organism: Homo sapiens
Source: Probes & Drugs

Targets (12):
- ADRA1D (adrenoceptor alpha 1D): biochemical pActivity 7.18
- HTR2C (5-hydroxytryptamine receptor 2C): biochemical pActivity 6.54
- ADRA2C (adrenoceptor alpha 2C): biochemical pActivity 7.32
- ADRA1A (adrenoceptor alpha 1A): biochemical pActivity 7.18
- DRD2 (dopamine receptor D2): biochemical pActivity 6.85; cellular pActivity 6.85
- ADRA2A (adrenoceptor alpha 2A): biochemical pActivity 7.32
- HTR2B (5-hydroxytryptamine receptor 2B): biochemical pActivity 6.54
- ADRA1B (adrenoceptor alpha 1B): biochemical pActivity 7.18
- ADRA2B (adrenoceptor alpha 2B): biochemical pActivity 7.32
- HTR1A (5-hydroxytryptamine receptor 1A): biochemical pActivity 9.27; cellular pActivity 9.32
- HTR2A (5-hydroxytryptamine receptor 2A): biochemical pActivity 6.54
- SIGMAR1 (sigma receptor chaperone 1): biochemical pActivity 7.17

Compound: PD133467
